Organism: Homo sapiens
Source: Enrichr library lncHUB lncRNA Co-Expression
Set type: genes whose expression correlates most with the named gene across public RNA-seq samples
Resource: https://amp.pharm.mssm.edu/lnchub/

Genes (100):
- AP2S1 (adaptor related protein complex 2 subunit sigma 1)
- ATP5F1D (ATP synthase F1 subunit delta)
- ATP5MK (ATP synthase membrane subunit k)
- AURKAIP1 (aurora kinase A interacting protein 1)
- BACC1 (BPTF associated chromatin complex component 1)
- BLOC1S1 (biogenesis of lysosomal organelles complex 1 subunit 1)
- BNIP1 (BCL2 interacting protein 1)
- BORCS6 (BLOC-1 related complex subunit 6)
- BRMS1 (BRMS1 transcriptional repressor and anoikis regulator)
- C1orf50 (chromosome 1 open reading frame 50)
- CATSPER3 (cation channel sperm associated 3)
- CCDC107 (coiled-coil domain containing 107)
- CCDC142 (coiled-coil domain containing 142)
- CCDC61 (coiled-coil domain containing 61)
- CCDC73 (coiled-coil domain containing 73)
- CCDC85B (coiled-coil domain containing 85B)
- CDC26 (cell division cycle 26)
- CHCHD5 (coiled-coil-helix-coiled-coil-helix domain containing 5)
- CHMP4A (charged multivesicular body protein 4A)
- CHMP6 (charged multivesicular body protein 6)
- CINP (cyclin dependent kinase 2 interacting protein)
- COPS9 (COP9 signalosome subunit 9)
- CYSRT1 (cysteine rich tail 1)
- DNLZ (DNL-type zinc finger)
- DRAP1 (DR1 associated protein 1)
- DUS2 (dihydrouridine synthase 2)
- EDF1 (endothelial differentiation related factor 1)
- ELOB (elongin B)
- EMC6 (ER membrane protein complex subunit 6)
- EMC9 (ER membrane protein complex subunit 9)
- ENDOG (endonuclease G)
- ETV2 (ETS variant transcription factor 2)
- FAM174C (family with sequence similarity 174 member C)
- FDX2 (ferredoxin 2)
- FSCN3 (fascin actin-bundling protein 3)
- GEMIN7 (gem nuclear organelle associated protein 7)
- GPATCH3 (G-patch domain containing 3)
- HRAS (HRas proto-oncogene, GTPase)
- IFI27L2 (interferon alpha inducible protein 27 like 2)
- JOSD2 (Josephin domain containing 2)
- KCNK7 (potassium two pore domain channel subfamily K member 7)
- KRTAP4-16 (keratin associated protein 4-16)
- LSMEM2 (leucine rich single-pass membrane protein 2)
- MED27 (mediator complex subunit 27)
- MICOS13 (mitochondrial contact site and cristae organizing system subunit 13)
- MRM3 (mitochondrial rRNA methyltransferase 3)
- MRPL23 (mitochondrial ribosomal protein L23)
- MRPL27 (mitochondrial ribosomal protein L27)
- MRPL28 (mitochondrial ribosomal protein L28)
- MRPL52 (mitochondrial ribosomal protein L52)
- MRPL53 (mitochondrial ribosomal protein L53)
- MRPL54 (mitochondrial ribosomal protein L54)
- NAA38 (N-alpha-acetyltransferase 38, NatC auxiliary subunit)
- NDUFAF8 (NADH:ubiquinone oxidoreductase complex assembly factor 8)
- NDUFB1 (NADH:ubiquinone oxidoreductase subunit B1)
- NDUFB10 (NADH:ubiquinone oxidoreductase subunit B10)
- NDUFS8 (NADH:ubiquinone oxidoreductase core subunit S8)
- NEDD8 (NEDD8 ubiquitin like modifier)
- NOSIP (nitric oxide synthase interacting protein)
- NT5C (5', 3'-nucleotidase, cytosolic)
- NTMT1 (N-terminal Xaa-Pro-Lys N-methyltransferase 1)
- OR10A7 (olfactory receptor family 10 subfamily A member 7)
- OR4L1 (olfactory receptor family 4 subfamily L member 1)
- OR5D13 (olfactory receptor family 5 subfamily D member 13)
- OR6P1 (olfactory receptor family 6 subfamily P member 1)
- PET100 (PET100 cytochrome c oxidase chaperone)
- PMFBP1 (polyamine modulated factor 1 binding protein 1)
- POP5 (POP5 ribonuclease P/MRP subunit)
- PSMC1 (proteasome 26S subunit, ATPase 1)
- PSMD9 (proteasome 26S subunit, non-ATPase 9)
- PTTG2 (pituitary tumor-transforming 2)
- PUSL1 (pseudouridine synthase like 1)
- RAD9A (RAD9 checkpoint clamp component A)
- RNASEK-C17orf49 (RNASEK-C17orf49 readthrough)
- ROMO1 (reactive oxygen species modulator 1)
- RSPH9 (radial spoke head component 9)
- SCNN1D (sodium channel epithelial 1 subunit delta)
- SDHAF1 (succinate dehydrogenase complex assembly factor 1)
- SF3B5 (splicing factor 3b subunit 5)
- SH2D7 (SH2 domain containing 7)
- SLURP1 (secreted LY6/PLAUR domain containing 1)
- SLX9 (SLX9 ribosome biogenesis factor)
- SMIM12 (small integral membrane protein 12)
- SMIM26 (small integral membrane protein 26)
- SSNA1 (SS nuclear autoantigen 1)
- STPG1 (sperm tail PG-rich repeat containing 1)
- STX8 (syntaxin 8)
- SURF2 (surfeit 2)
- TAAR2 (trace amine associated receptor 2)
- TEN1 (TEN1 subunit of CST complex)
- TIMM10 (translocase of inner mitochondrial membrane 10)
- TMEM160 (transmembrane protein 160)
- TMEM203 (transmembrane protein 203)
- TRAPPC2L (trafficking protein particle complex subunit 2L)
- TSR3 (TSR3 ribosome maturation factor)
- TZMP1 (transition zone microprotein 1)
- UQCR11 (ubiquinol-cytochrome c reductase, complex III subunit XI)
- ZFAND2B (zinc finger AN1-type containing 2B)
- ZNF524 (zinc finger protein 524)
- ZNF593 (zinc finger protein 593)

Gene list: LINC00489
